# valsartan

Organism: Homo sapiens
Source: DSigDB
Evidence: approved drug, PubChem bioassay activity

Targets (1):
- AGTR1 (angiotensin II receptor type 1)
